C32
Homo sapiens, Harmonizome dataset DepMap CRISPR Gene Dependency

cell line derived from Melanoma Tumour (Cell Model Passports, SIDM00890)

Link: https://depmap.org/portal/cell_line/ACH-000580
Set type: cell line
Association: gene-cell line associations by sensitivity of cell line to gene knockdown
Measurement: relative cell proliferation

Genes (626):
IGSF11, GC, PIWIL4, CDK15, SLC60A1, NFATC2, ZNF350, PDPN, CD226, FHL5, RAB11FIP2, OR10G8, CYP1B1, VIPR2, IKBKE, SLC25A13, PHLDA3, USP38, FGF7, CA3, PEA15, SPATA22, KRT6C, PRAMEF2, DCAF8L2,
DPYSL4, ZMPSTE24, SPMIP8, CDH19, UTS2R, OR12D3, HS3ST1, PAXX, KRTAP1-1, FCGR2A, ST6GALNAC2, PENK, MITF, KRTAP10-5, EBAG9, PROCR, FCRL3, STAU1, TMEM25, OR1F1, GALR3, MINAR1, CYP2U1, NOX4, ZBBX,
KCNK9, PUS7L, TBX2, KRTAP3-2, GRIN3A, KIF20B, TBX4, STRA8, UBN2, TXLNB, DENND2A, PCDHB13, ADCY3, ANG, LRATD1, KRT2, CPA6, LYPD2, KHDC3L, VWA3B, CDKN2AIP, TRAPPC14, UBAC1, CCDC15, CTSH,
TJP1, CASQ1, NPTX1, GAS1, NXF3, ANKS6, PPDPFL, RNPEP, ZNF280C, SWT1, IGFN1, HOXB3, ZNF667, RBFOX3, BCAS4, PRR23B, NFE2L1, PLAU, IFT22, AUNIP, ZNF354B, PPT2, IQCF6, ALDH1B1, PTGER3,
POF1B, VWC2, CETP, GPR174, CBLN4, RAB19, DUSP9, SLAIN1, KCTD5, NODAL, ERC2, DMRTB1, LRRN2, TAF3, CALM1, CIDEA, FHIT, ZNF385D, MAGEB2, PIK3C2B, TSPAN19, PAN2, CABP7, SCML2, GFRAL,
DUSP10, CALU, HOXA10, ZNF451, UBE2V2, RHBDF2, GNAS, HDGFL2, NDFIP1, HS1BP3, NEIL3, SDC1, NUGGC, FLNC, OR10K1, ZNF280A, MTX3, MDGA2, ALDH1A1, PLD4, SPSB3, NXPE3, LEMD1, LRRC39, TNNI1,
TIPE1, ZNF503, DDC, CLEC3B, A3GALT2, MSRB3, MED13, POPDC1, ARL6IP6, GTF2H5, RASGRF1, GLYAT, TFCP2, SENP1, HFM1, SEC14L4, FGD6, RD3, ETS1, FUT2, PHETA2, PRSS1, NUDT15, ARHGEF33, ZNF281,
GLT1D1, APOBEC3A, SPMIP6, MAGEB17, PDZD7, PRSS12, BRAF, OR2J3, CISD1, USP49, NPFFR1, RGS10, SOCS2, TICAM2, MTMR6, STARD13, BCAM, GPR156, CAPS2, ATP6V0E2, KLF8, CCDC157, OR4K2, ALDH3A2, TRIM62,
TRIM72, FDFT1, TIFA, CEP128, MSI2, GRIA1, MCRIP2, TCEA1, DDI2, NMUR2, SQLE, NKX6-2, GJA8, BRINP3, PTP4A3, TMC3, B4GALNT4, SCAPER, ASAP3, REV1, TRIM3, CCDC149, WNT8B, F11R, TAS2R60,
ATF7, UBQLNL, ESD, CHST15, CFAP100, DUSP4, CTSW, FUNDC1, CD5L, PTGIS, CDK5, CALHM2, TSHR, PRRT3, CYB5D2, TIGD2, OR10G9, CYP2D6, CNOT4, FOXD3, OR5M10, AHSP, NGLY1, ZNF174, NOL4,
VCPIP1, SRMS, YWHAG, TSC1, PGP, PAGR1, NRG4, MAPK1, RAB40B, ZNF579, ZNF628, CDKN2A, TNF, KHDC1L, SOCS3, ROBO3, KCNK10, OR6C76, SPACDR, OR4C13, METTL25B, POMT2, OR1J2, ACSM4, SOX10,
GALR1, MAB21L2, AASDH, UGT1A7, TMEM200A, MAP2, STK32A, KRT222, TGM4, FTHL17, SPIDR, MSRA, CDK13, TBC1D26, SETDB2, LIF, LIPJ, RUNX3, EMSY, TSPAN14, MAGEA11, FEM1B, TMLHE, ADAMTSL2, BOD1L1,
KLHDC3, MYOCD, WNT11, TOMM34, SLC5A4, NDUFAF2, RGL4, VEGFD, HEBP2, NACC2, HYAL3, OR8A1, GCSAML, EMILIN3, TFG, FIG4, S1PR4, KLHL9, UBXN10, SYCP3, NPY2R, TNNT2, FOXO3B, ZNF134, IL20,
IFT20, TSPAN33, EGLN1, CDK3, BTN1A1, OGFR, RNFT2, CALHM3, DYRK2, ZRANB1, KPNA7, NXNL1, MYH15, MAP1A, GJC1, DNAJB5, ATP6V0A4, TIA1, CTAG2, QRICH1, EXO1, AMPD1, TMEM252, UBE2O, CHST3,
PCED1B, TDRD1, ARMCX2, AACS, CA6, WDR93, TSPYL6, ABCB5, RBP2, CCL16, TMEM213, TMEM59L, FAM168B, NXNL2, GPBAR1, TLR8, ZFP64, RBM5, RNF151, ZMYND11, CFDP1, ATP1B1, COL23A1, OR52L1, UNC13D,
PIK3CB, HSPB6, PNOC, OR6K3, SHISA3, EMD, ALKBH8, TET2, OR2A12, RWDD2B, GOT2, ZNF226, ARHGEF5, CD69, UBAP2L, PARD3B, JPH4, OR1N2, CYP3A4, MORC2, STXBP4, CACNG1, DHX32, GRM4, GABRG1,
FRG2B, GRB7, NAA40, ANK2, MOB1B, RSPO2, LACTB2, SLC61A1, ZDHHC14, KGD4, AP4B1, OR4E2, CALB1, SLC25A1, TMEM67, PAFAH2, CCKAR, ANGPT1, ZNF248, DSTN, ZNF804B, TMA7, G3BP1, DYNLRB2, MEMO1,
OR52A1, IL4R, CD300C, PDE4A, ARSK, OXTR, ATF7IP, ZDHHC1, ARFGEF2, ABCC9, CBFB, OLFML3, OTUD5, CD3E, SNCAIP, MTHFS, SERPINB2, STAU2, TICAM1, GNA15, ZNF783, STPG1, CST6, ZNF257, KXD1,
SUN1, ANXA4, ZNF45, SH2D3A, SACS, ZNF100, TAS2R3, PDPR, R3HDM1, SLC22A8, ATG101, FBXL8, DESI2, UBB, NLRP7, NTM, CCNF, NEFM, SFRP5, RHCG, ATP1B2, AGBL3, ZMYND8, CCL26, MAP2K2,
CDK18, MIP, GNAL, CNTROB, RNF148, C3orf38, SVIP, ANKRD37, ASCL5, DERA, NR1H4, PTPRZ1, TIAM1, LRRC30, LMO4, ARTN, KEAP1, RUNDC1, ZBED6, OLA1, ZNF714, ST6GAL2, PKP4, PMEPA1, MRC2,
AKAP5, KCNK1, WDR90, ERP29, GALC, NTRK3, TMEM207, IRF4, BRCA1, TPM3, ADGRA1, SLC66A3, ANKRD17, SYTL2, GAL3ST1, ZW10, BCL7C, CEP164, EPHA4, MEX3A, TECRL, WDPCP, PAGE2, TAS2R16, PLAAT5,
FABP12, PDS5A, EPX, DGCR6, PAFAH1B3, MAP10, NFKBIE, SCARB1, ALDH4A1, OR10H2, EID3, PSG4, PGBD1, NUDCD2, NME9, FN3K, KRTAP9-9, PADI3, ARPP21, CSMD3, CBX7, ACACA, OR10R2, EMID1, DECR2,
SELENOW, TBX1, FOXI2, MMEL1, CTAGE9, AIG1, OSCP1, HSPA14, RTP3, TRIM24, OR4D2, C10orf90, TMEM178A, PSMB11, PON3, GPT, CNOT2, OR13C4, RNF14, KLK15, WAC, CBLC, ZNF544, CIAO2A, OGA,
MS4A4A, SULF2, OSMR, STAG2, BEND3, BBC3, USP1, C1orf162, FGD5, SLC13A4, CRYGD, KRTAP9-6, HOPX, GZMA, CNOT11, ADCY10, RASGRP2, BCLAF3, CAMTA2, FCRL2, ARHGEF35, GPX6, SLC39A1, OR8I2, GUCD1,
EDAR, PAIP2, PFKM, SEZ6, PRKCZ, GARIN1A, ITGA7, ATF6B, CHRDL2, KL, ACD, AKAP8, RFX1, LYN, GLDC, EHHADH, MYADML2, STARD3NL, FAXC, ZNF688, AKAP3, LRCH1, FFAR4, PRR15, ALPG,
NADSYN1
